Muscle cells, Decidua
Homo sapiens, singleCellBase

Subtypes: Smooth muscle cells
Papers: Single-cell RNA sequencing reveals heterogeneity and differential expression of decidual tissues during the peripartum period
Tissue: Decidua

Markers, PMID 33300223 (4):
- MYH11 (myosin heavy chain 11)
- MSC (musculin)
- FOXS1 (forkhead box S1)
- ACTA2 (actin alpha 2, smooth muscle)
